embryonic/larval dorsal tracheal branch 6
Drosophila melanogaster, FlyBase phenotype annotations (phenotypic class, or the anatomical structure affected)

Any embryonic/larval dorsal tracheal branch (FBbt:00000265) that is part of some tracheal metamere 6 (FBbt:00005031).

Identifier: FBbt:00000271
Synonyms: DB6
Parent terms: is a embryonic/larval dorsal tracheal branch; part of tracheal metamere 6

Genes whose perturbation gives this phenotype (2):
- esg (escargot): esg<35Ce-1> PMID:8951068; esg<35Ce-3> PMID:8951068; esg<G66> PMID:8951068
- tkv (thickveins): tkv<8> (embryonic stage) PMID:7720555
